Organism: Mus musculus
Source: Gene Ontology annotations
Aspect: cellular component
Evidence codes: IBA biological aspect of ancestor; IDA direct assay; IEA electronic annotation; IMP mutant phenotype; IPI physical interaction; ISO sequence orthology; ISS sequence or structural similarity

Genes annotated directly (9):
- Grin2b: part of, IPI with Grin1 PMID:9003035; IBA; ISO; ISS; 1 more
- Grin2c: part of, IPI with UniProtKB:P35439 PMID:7929101; IBA; ISO; IEA; 1 more
- Grin2a: part of, IPI with UniProtKB:P35439 PMID:7929101; IPI with Grin1 PMID:9003035; IBA; ISO; 2 more
- Ptk2b (PTK2 protein tyrosine kinase 2 beta): part of, ISS; ISO
- Grin1: part of, IPI with Grin2a PMID:9003035; IPI with Grin2b PMID:9003035; IBA; ISO; 2 more
- Grin3b: part of, IMP PMID:14602821; ISO; IEA
- Grin2d: part of, ISS; IBA; ISO; IEA
- Grin3a: part of, ISO; IEA
- Eps8 (EGFR pathway substrate 8): part of, IDA PMID:17018287

GO term: NMDA selective glutamate receptor complex
An assembly of four or five subunits which form a structure with an extracellular N-terminus and a large loop that together form the ligand binding domain. The C-terminus is intracellular. The ionotropic glutamate receptor complex itself acts as a ligand gated ion channel; on binding glutamate, charged ions pass through a channel in the center of the receptor complex. NMDA receptors are composed of assemblies of NR1 subunits (Figure 3) and NR2 subunits, which can be one of four separate gene products (NR2A-D). Expression of both subunits are required to form functional channels. The glutamate binding domain is formed at the junction of NR1 and NR2 subunits. NMDA receptors are permeable to calcium ions as well as being permeable to other ions. Thus NMDA receptor activation leads to a calcium influx into the post-synaptic cells, a signal thought to be crucial for the induction of NMDA-receptor dependent LTP and LTD.
Identifier: GO:0017146
Synonyms: N-methyl-D-aspartate selective glutamate receptor complex; NMDA-selective glutamate receptor
Parent terms: is a ionotropic glutamate receptor complex
